Organism: Homo sapiens
Source: miEAA, NPInter precursor

microRNAs (1):
hsa-mir-194-2

microRNA set: NONHSAG040787
